# ATPase-coupled intramembrane lipid carrier activity

Organism: Candida dubliniensis CD36
Source: Gene Ontology annotations
Aspect: molecular function
Evidence codes: IEA electronic annotation

Catalysis of the movement of lipids from one membrane leaflet to the other, driven by ATP hydrolysis. This includes flippases and floppases.

Genes annotated directly: enables, IEA (5):
CD36_42960, CD36_50570, CD36_04380, CD36_87150, CD36_83200

Identifier: GO:0140326
Parent terms: is a intramembrane lipid carrier activity; is a ATP-dependent activity
